Disease: autosomal recessive spinocerebellar ataxia 7
Species: Homo sapiens
Database: Rat Genome Database disease ontology annotations
Description: An autosomal recessive cerebellar ataxia that is characterized by onset of progressive gait difficulties, eye movement abnormalities, and dysarthria in the first or second decade of life and that has material basis in compound heterozygous mutation in the TPP1 gene on chromosome 11p15.
Identifier: DOID:0080059
Synonyms: childhood-onset autosomal recessive slowly progressive spinocerebellar ataxia; SCAR7
Parent terms: is a autosomal recessive cerebellar ataxia
Evidence codes: EXP inferred from experiment; IAGP association of genotype and phenotype

Genes annotated directly (1):
- TPP1 (tripeptidyl peptidase 1): EXP from CTD; IAGP from ClinVar; IAGP from OMIM; 7 more
